Organism: Homo sapiens
Source: Enrichr library Rummagene kinases
Set type: gene sets mined from supplementary tables of open-access papers
Resource: https://rummagene.com/

Genes (99):
TPSB2, DOCK2, SLC6A6, URI1, OGT, FAM107B, ZC3H15, SMC5, UTS2, FERMT2, RPL24, P2RY14, DDB2, FAU, NAP1L1, SPCS1, TOX, ARF5, ZNF704, PRMT9, TIMM44, ELMO1, PYHIN1, PAQR5, LACTB,
LAX1, MRPL48, CYBC1, LTC4S, UMPS, TPSAB1, DNAJA3, TBXAS1, NHSL3, DOCK11, GPBP1, RPL5, ITPR2, GCH1, RPS23, RAP1BL, BMP2K, RGS16, RPLP2, BCCIP, TGFB1, NFKBID, PRMT1, MED31, COMMD2,
TLE4, HPGDS, IL18R1, SYTL2, EIF3M, NSG1, DCAF13, AKIRIN2, GMPS, CAST, SLBP, GPR153, NMT2, PTPRC, MNDA, MIIP, RAP1B, CPA3, ST8SIA6, ENPP3, NOL7, BAZ1B, EIF5B, SNU13, NDFIP2,
NOP58, MTMR14, BRD2, LRMDA, SERBP1, ARL6IP5, IKZF4, OPTN, SDHA, DACH1, SLC18A2, HAS2, MLF1, NAP1L4, SLC12A8, EIF2B1, HDAC3, RPL30, KRTCAP2, EIF3E, MIER1, RPL18, ADAMTS7, DHRS9

Set: PMC9681818-Table 1.xls-Table S6-Mast KIT KIT
Study: PMC9681818
